Transcription factor: FOS (Fos proto-oncogene, AP-1 transcription factor subunit)
Species: Homo sapiens
Database: ChEA3 tissue library, ovary
Content: genes co-expressed with the factor in samples of this tissue

Co-expressed genes (300):
EGR1, FOSB, JUN, ZFAND5, PTGS2, DHCR24, DPYSL3, KLHL4, TAB3, APPL2, TCAF1, FKBP5, NR5A2, UGP2, PRKAR2B, KLF6, TNFSF11, SLC46A3, ZEB2, GASK1B, IL6ST, NR4A1, SPHKAP, SLC47A1, TMEM229A,
C3orf36, PORCN, RTL9, GLDN, HPCAL4, HSD11B1, SORBS2, NPTX2, PXYLP1, TMEM200A, KIF13B, SEMA3A, BNIP3L, ZFP36, EGR2, CPM, ALDH3A2, SLC6A6, PPP1R15B, ARHGAP20, WIPF3, CUL4B, GREB1, STAR, MAP3K5,
TECRL, ATP1A1, RPL17P46, PLP1, MFSD6, NREP, PRKX, MBOAT4, SMARCA1, SLCO2A1, RP11-1113L8.2, NPY2R, AADAC, HSD3B2, CITED1, NT5C1A, MCL1, SFRP5, CTB-50E14.5, FLRT2, ZNF189, ACSL4, PLA2G4A, HS2ST1, RP11-815D16.1,
WI2-1896O14.1, SRPX, NOBOX, RUNX2, CD99, THBS4, TMX4, MGARP, FOXO1, RGL1, RHOU, DCAF12L2, ADAMTS9, GARIN4, FHOD3, ECE1, ST3GAL4, CCDC69, ELOVL5, RDX, PWWP3B, AQP2, CMAS, RP1-229K20.5, ELK1,
ITPR1, LCN9, EGR3, RP5-1055C14.6, ZNF275, CST2, GATA6, PEG3, GPC6, FNDC4, AC013461.1, ALAD, RAB20, RAPGEF4, AMOTL1, GSTA4, OCRL, HSD3BP1, TMEM229B, PRRG1, INHA, ADORA2BP1, CCKBR, RP11-217F16.1, LINGO2,
PRKCH, TGM4, RP11-364B14.3, CYP51A1P2, MORF4L2, HSPG2, SMIM3, SERINC3, ANKRD22, GAPDHP74, FDX1, ENTPD6, DUSP1, SAMHD1, BMP3, TMEM150C, PCNX1, GATA4, SCARB1, LDLR, HSPB3, ACAN, HIF1A, RP11-12D5.2, C1orf141,
FLVCR2, CYP11A1, RHBDD2, CSDC2, PKP2, DUSP6, NUDT16, JCAD, C2CD2, LRAT, ADPRH, STOM, CHST3, ELAPOR2, MRO, NSG1, CSGALNACT1, USP13, ME2, PTPRN, SDK1, SERINC1, RP11-809N8.5, ACSS3, PCSK6,
GREB1L, HDC, KL, BTG2, SCD, TMEM164, MERTK, CYP51A1, RNF14, MSMO1, TMEM37, AC110754.3, EGR4, FGFBP2, C11orf96, ARL6IP1, DIRAS3, BBS12, WDR44, RAB11FIP3, IRAK3, SGK1, PSAP, PTGES, CDC14B,
PHF10, RP11-446H18.1, RPL21P133, WASF1, VCF1, AOC3, SUN2, NCOA1, CRISPLD2, UBE2FP1, NECAB2, SETDB2, TRPC3, SMIM14, PCGF5, POT1, ARMCX3, WNK3, SRPX2, MMD, GRB14, TCAF2P1, HMGCR, ARHGAP6, CHST7,
SIMC1, GPC1, SOCS5, NDFIP1, JUNB, AMMECR1, PLEKHH1, KIAA1958, GNS, NPR3, LRRC8A, LL0XNC01-37G1.2, ARL5AP3, FUT4, ADAMTS1, MTCO1P39, NTS, RHOB, RP11-3B12.4, LPL, ARHGEF6, SCML2P2, TOX2, SMC6, FGF12,
CYP2AB1P, MRAP, CITED2, ESYT2, NEK7, LHCGR, NFIL3, PTPRG, MYO1B, ACE2, BMPR1B, ARFGAP3, MTMR2, CCDC6, GRAMD1B, MAN1A1, ITPRID2, HMGCS1, TNFAIP3, CALM1, AASS, DCAF8L2, ACP3, KLF4, HSD3BP2,
TIMP1, LACC1, PROK1, CELA2B, SYN1, PSD3, RP11-498D10.8, UBA1, PPM1H, TMEM87A, LPCAT3, PGA5, PAM, RASD1, CYP19A1, RP1-206D15.5, MTATP6P11, UBXN4, LRRC8C, UBR3, CCBE1, TCAF1P1, CTB-16J4.1, ARHGAP42, MPP1
